# G71560PC

Organism: Homo sapiens
Source: Enrichr library GlyGen Glycosylated Proteins 2022
Set type: proteins carrying a glycan
Resource: https://www.glygen.org/

Genes (11):
- APOD (apolipoprotein D)
- ORM2 (orosomucoid 2)
- HRG (histidine rich glycoprotein)
- ORM1 (orosomucoid 1)
- GGT1 (gamma-glutamyltransferase 1)
- APOB (apolipoprotein B)
- PTPRM (protein tyrosine phosphatase receptor type M)
- EGFR (epidermal growth factor receptor)
- SERPINA3 (serpin family A member 3)
- LAMB1 (laminin subunit beta 1)
- SERPINA1 (serpin family A member 1)
